Organism: Dictyostelium discoideum
Source: Gene Ontology annotations
Aspect: biological process
Evidence codes: IMP mutant phenotype

Genes annotated directly (1):
- dhkB (HisK family protein kinase): acts upstream of or within, IMP PMID:9576830

Further genes annotated to more specific terms (1):
- acgA (adenylate cyclase)

GO term: regulation of spore germination
Any process that modulates the frequency, rate or extent of spore germination.
Identifier: GO:1904359
Parent terms: is a regulation of developmental process; is a regulation of cellular process
Regulates: regulates spore germination
Child terms with annotated genes: negative regulation of spore germination (1)
